microRNA set: heat acclimation (GO:0010286)
Species: Mus musculus
Database: miEAA, GO Annotations indirect mature

microRNAs (4):
mmu-miR-135b-5p, mmu-miR-205-5p, mmu-miR-324-3p, mmu-miR-703
